BL2712 (FANCE)
Homo sapiens, Harmonizome dataset NURSA Protein Complexes

Set type: protein complex
Association: protein-protein complex associations by identification of protein in complex recovered using IP-MS
Measurement: protein complex by immuno-precipitation followed by mass spectrometry

Genes (144):
- XRCC6 (X-ray repair cross complementing 6)
- TCOF1 (treacle ribosome biogenesis factor 1)
- API5 (apoptosis inhibitor 5)
- POLDIP3 (DNA polymerase delta interacting protein 3)
- DYNC1H1 (dynein cytoplasmic 1 heavy chain 1)
- PCBP1 (poly(rC) binding protein 1)
- FANCB (FA complementation group B)
- ACTG2 (actin gamma 2, smooth muscle)
- HSPA1B (heat shock protein family A (Hsp70) member 1B)
- MYG1 (MYG1 exonuclease)
- NOP2 (NOP2 nucleolar protein)
- DDX17 (DEAD-box helicase 17)
- FANCA (FA complementation group A)
- CEP290 (centrosomal protein 290)
- ARFGAP2 (ARF GTPase activating protein 2)
- TUBB6 (tubulin beta 6 class V)
- LONRF3 (LON peptidase N-terminal domain and ring finger 3)
- RBBP7 (RB binding protein 7, chromatin remodeling factor)
- EEF1D (eukaryotic translation elongation factor 1 delta)
- HSPA8 (heat shock protein family A (Hsp70) member 8)
- NDRG1 (N-myc downstream regulated 1)
- RCOR1 (REST corepressor 1)
- CCT8 (chaperonin containing TCP1 subunit 8)
- HSPA6 (heat shock protein family A (Hsp70) member 6)
- S100A7 (S100 calcium binding protein A7)
- EPRS1 (glutamyl-prolyl-tRNA synthetase 1)
- HSPA5 (heat shock protein family A (Hsp70) member 5)
- RPL8 (ribosomal protein L8)
- FANCC (FA complementation group C)
- CIBAR2 (CBY1 interacting BAR domain containing 2)
- HSPD1 (heat shock protein family D (Hsp60) member 1)
- RUVBL2 (RuvB like AAA ATPase 2)
- UBQLN4 (ubiquilin 4)
- LGALS3 (galectin 3)
- HSPA2 (heat shock protein family A (Hsp70) member 2)
- LMNA (lamin A/C)
- TUBB (tubulin beta class I)
- SF3B1 (splicing factor 3b subunit 1)
- DCD (dermcidin)
- TUBA3E (tubulin alpha 3e)
- MYH9 (myosin heavy chain 9)
- NSUN5 (NOP2/Sun RNA methyltransferase 5)
- HK1 (hexokinase 1)
- DIDO1 (death inducer-obliterator 1)
- TUBB4B (tubulin beta 4B class IVb)
- CCT4 (chaperonin containing TCP1 subunit 4)
- RUVBL1 (RuvB like AAA ATPase 1)
- DDX21 (DExD-box helicase 21)
- TUBA1C (tubulin alpha 1c)
- TUBB2A (tubulin beta 2A class IIa)
- FANCL (FA complementation group L)
- KDM1A (lysine demethylase 1A)
- PRPF31 (pre-mRNA processing factor 31)
- RFC4 (replication factor C subunit 4)
- HNRNPR (heterogeneous nuclear ribonucleoprotein R)
- CALML5 (calmodulin like 5)
- CCAR2 (cell cycle and apoptosis regulator 2)
- NUMA1 (nuclear mitotic apparatus protein 1)
- COPA (coat protein complex I subunit alpha)
- TENM1 (teneurin transmembrane protein 1)
- PCBP2 (poly(rC) binding protein 2)
- FNBP4 (formin binding protein 4)
- HDAC1 (histone deacetylase 1)
- WDR36 (WD repeat domain 36)
- GSE1 (Gse1 coiled-coil protein)
- C4B (complement C4B (Chido/Rodgers blood group))
- GAST (gastrin)
- SYNE1 (spectrin repeat containing nuclear envelope protein 1)
- BMP4 (bone morphogenetic protein 4)
- PCMTD1 (protein-L-isoaspartate (D-aspartate) O-methyltransferase domain containing 1)
- FANCE (FA complementation group E)
- RPA1 (replication protein A1)
- FAAP100 (FA core complex associated protein 100)
- RPS3 (ribosomal protein S3)
- DSP (desmoplakin)
- RFC5 (replication factor C subunit 5)
- SMC2 (structural maintenance of chromosomes 2)
- POLR1E (RNA polymerase I subunit E)
- EXOSC10 (exosome component 10)
- SF3A1 (splicing factor 3a subunit 1)
- TOP2B (DNA topoisomerase II beta)
- MTA2 (metastasis associated 1 family member 2)
- UBA52 (ubiquitin A-52 residue ribosomal protein fusion product 1)
- CEP85 (centrosomal protein 85)
- PCMT1 (protein-L-isoaspartate (D-aspartate) O-methyltransferase)
- R3HCC1L (R3H domain and coiled-coil containing 1 like)
- SF3B3 (splicing factor 3b subunit 3)
- MAD1L1 (mitotic arrest deficient 1 like 1)
- RPLP0 (ribosomal protein lateral stalk subunit P0)
- RACGAP1 (Rac GTPase activating protein 1)
- ACTG1 (actin gamma 1)
- BLM (BLM RecQ like helicase)
- PARP1 (poly(ADP-ribose) polymerase 1)
- MKI67 (marker of proliferation Ki-67)
- PRKDC (protein kinase, DNA-activated, catalytic subunit)
- TOP2A (DNA topoisomerase II alpha)
- SNRPA1 (small nuclear ribonucleoprotein polypeptide A')
- NUDT21 (nudix hydrolase 21)
- RMI1 (RecQ mediated genome instability 1)
- SMARCC2 (SWI/SNF related BAF chromatin remodeling complex subunit C2)
- RPL10A (ribosomal protein L10a)
- FASN (fatty acid synthase)
- SPOCK3 (SPARC (osteonectin), cwcv and kazal like domains proteoglycan 3)
- CCT3 (chaperonin containing TCP1 subunit 3)
- FANCF (FA complementation group F)
- HCFC1 (host cell factor C1)
- WAPL (WAPL cohesin release factor)
- FANCG (FA complementation group G)
- HNRNPK (heterogeneous nuclear ribonucleoprotein K)
- SFPQ (splicing factor proline and glutamine rich)
- EFTUD2 (elongation factor Tu GTP binding domain containing 2)
- WTAP (WT1 associated protein)
- JUP (junction plakoglobin)
- KHSRP (KH-type splicing regulatory protein)
- BANP (BTG3 associated nuclear protein)
- PCBP3 (poly(rC) binding protein 3)
- RFC3 (replication factor C subunit 3)
- TERB1 (telomere repeat binding bouquet formation protein 1)
- NPM1 (nucleophosmin 1)
- PBRM1 (polybromo 1)
- FEN1 (flap structure-specific endonuclease 1)
- TRIM39 (tripartite motif containing 39)
- EDEM3 (ER degradation enhancing alpha-mannosidase like protein 3)
- MYH11 (myosin heavy chain 11)
- GLA (galactosidase alpha)
- FANCM (FA complementation group M)
- GAR1 (GAR1 ribonucleoprotein)
- CPS1 (carbamoyl-phosphate synthase 1)
- ACTL6A (actin like 6A)
- NUCLEOLIN (nucleolin multifunctional protein)
- RFC2 (replication factor C subunit 2)
- RAVER1 (ribonucleoprotein, PTB binding 1)
- PIH1D2 (PIH1 domain containing 2)
- EEF1A2 (eukaryotic translation elongation factor 1 alpha 2)
- FLNB (filamin B)
- GTF2I (general transcription factor IIi)
- TCP1 (t-complex 1)
- DDX39A (DExD-box helicase 39A)
- RPS8 (ribosomal protein S8)
- HSP90AB1 (heat shock protein 90 alpha family class B member 1)
- CACYBP (calcyclin binding protein)
- PRPF19 (pre-mRNA processing factor 19)
- HSPB1 (heat shock protein family B (small) member 1)
- WDR91 (WD repeat domain 91)
